Organism: Xenopus laevis
Source: Gene Ontology annotations
Aspect: molecular function
Evidence codes: IEA electronic annotation; IMP mutant phenotype

Genes annotated directly (1):
- usp8.L (ubiquitin specific peptidase 8 L homeolog): enables, IMP PMID:32924931

Genes annotated directly: enables, IEA (6):
eif3f.S, uchl3.S, josd1.S, josd1.L, josd2.L, uchl3.L

Further genes annotated to more specific terms (112):
mysm1.L, usp4.S, usp33.S, usp5.S, vcpip1.L, otud4.S, otud6b.S, otud7a.L, usp12b.S, usp13.S, mindy2.L, usp31.L, uchl5.L, stambpl1.L, zranb1.S, usp12.S, usp45.L, stambpl1.S, uchl1.L, usp53.S, usp5.L, usp19.S, usp47.L, usp22.S, usp1.L,
usp13.L, usp21.S, usp38.S, usp18.L, otub1.L, usp1.S, tnfaip3.S, mindy3.S, otub1.S, usp34.S, desi2.L, usp39.S, otud6b.L, stambp.L, usp16.S, usp40.L, usp43.L, usp44.S, usp16.L, brcc3.L, zup1.S, usp38.L, mindy1.L, usp15.L, usp8.S,
usp34.L, usp53.L, usp36.S, usp44.L, otud7b.L, usp10.L, usp7.S, usp9x.S, usp25.L, otud1.L, mindy4.L, usp24.L, mindy2.S, usp3.L, usp48.L, desi2.S, usp9x.L, stambp.S, usp7.L, usp2.L, zranb1.L, usp33.L, uchl1.S, usp24.S, usp28.L,
usp10.S, usp3.S, atxn3.S, usp14.S, yod1.L, usp42.L, usp39.L, usp47.S, usp22.L, otud7b.S, usp32.L, alg13.L, otub2.S, usp49.S, bap1.L, otulin.S, usp15.S, usp4.L, otud7a.S, usp14.L, otud3.L, usp37.S, bap1.S, atxn3.L, usp32.S,
usp30.L, usp31.S, usp54.L, usp37.L, otud5.L, uchl5.S, vcpip1.S, cyld.L, otud5.S, usp12.L, usp20.L, usp2.S

GO term: deubiquitinase activity
An isopeptidase activity that cleaves ubiquitin from a target protein to which it is conjugated.
Identifier: GO:0101005
Synonyms: ubiquitinyl hydrolase activity
Parent terms: is a ubiquitin-like protein peptidase activity
Child terms with annotated genes: cysteine-type deubiquitinase activity (113); K63-linked deubiquitinase activity (5); metal-dependent deubiquitinase activity (6); histone deubiquitinase activity (4); K48-linked deubiquitinase activity (5)
